Organism: Homo sapiens
Source: ChEA3 tissue library, skin
Content: genes co-expressed with the factor in samples of this tissue

Co-expressed genes (300):
ZC3H12D, TIGIT, TRAF3IP3, FCRL3, ITGAL, ZNF831, CCDC141, ITK, NLRC3, CD84, CLEC2D, RCSD1, CTLA4, SPN, CCR4, AKNA, DOCK8, GVINP1, SIRPG, LAT, NLRC5, CD28, CD2, MYO1F, KLHL6,
ANKRD44, NCKAP1L, SKAP1, PTPRC, MPV17L, TRAJ3, RP11-536C10.3, PTPN7, ACAP1, TRAJ26, TRAJ29, SLC4A5, GPRIN3, SASH3, CTHRC1P1, SNX20, BIN2, CYTH4, HLA-DQA1, IL21R, TRAC, TRAJ13, MTCO2P33, DOCK2, ELMO1,
TRAJ28, CIITA, AOAH, TNFRSF1B, TRAJ17, E2F3P1, FYB1, ABCD2, CD3E, TRAJ25, TRAJ36, CFLAR, ATXN3, LDLRAD4, KCNB1, TESPA1, TCF7, TTC7B, TRAJ9, TRAJ18, IKZF1, HELB, BTLA, TRAJ14, TRAJ33,
TRAJ31, TRAJ21, CARINH, LY9, TCAF2, RP11-322D14.1, TFEC, TRAJ38, PIK3CG, PLA2G2D, VAV1, TNFSF14, MCF2L2, FGD2, CCDC88B, PARVG, TRAV12-3, MAB21L3, TIMD4, ZC3H11D, TRAJ2, RP11-1094M14.8, RP11-686D22.10, ACOT11, P2RY10,
REL, KLRD1, LHFPL5, SLA, MAP4K1, CD163, LILRB4, LCP1, RNF125, TRAJ10, UBASH3A, ARL10, ZNF506, PSTPIP1, GPR174, NPIPB4, SEMA4D, ARHGAP30, TRAJ1, TRAJ20, SLFN12L, TRAJ7, TRAJ19, IL2RG, CCR5,
TRAJ12, CORO1A, CD3D, EFCAB12, PGM5P2, CD48, TRAJ22, CD226, TBC1D10C, FMNL1, PPP1R16B, ENTPD1, RP1-164L12.1, SZT2, STK4, IL10RA, BIRC3, TRAJ8, TRBV13, FGD3, SLCO2B1, MYLK3, IL17REL, CCDC30, JAML,
TRAJ37, TRAJ34, CLEC7A, TIGD1, FGF13, TRAJ16, C4BPB, ZNF471, ARHGAP45, CASP8, AC079753.4, MCOLN2, CHST12, ARHGAP25, TIFAB, ZBTB37, FAM78A, ACSM2A, SFMBT2, TOMM20P2, TRAJ5, SERPINA10, WDR74, RHOH, KIAA1328,
DDHD1, PYHIN1, LAIR1, WDFY4, SYNE3, MS4A6A, SPOCK2, CYBB, FBXO15, SHISA9, CD53, TMC8, ALPK1, PTPN22, TOGARAM2, IGSF6, TRAJ24, GBP4, KCNJ6, TRAJ4, ZNF354B, ANTXRLP1, CYB5R4, INO80C, LAX1,
KLRK1, PLCB2, TRAJ39, FAM228B, ZNF670-ZNF695, ADAM32, LCP2, CXCR3, WIPF1, MYO1G, RPS6KA5, TRAJ6, CLN5, SPATA6L, BORCS8, CD4, SHISAL2A, TRAJ27, TSPOAP1, ARHGAP9, CTD-2554C21.2, HAVCR2, RASGRP1, XAF1, CCDC125,
ADAM28, PARP15, SLAMF1, B4GALNT2, RNF213, AKAP13, APOL4, ADA2, C12orf76, ITGAX, DLEU1, SLC2A5, APOL6, PCSK5, WTIP, PIK3R5, SYNRG, ITGB2, EFCAB3, RASAL3, MTRFR, PSD4, CD37, MANSC4, SMG1P3,
PRKCH, AGO3, RP11-558F24.2, ICOS, MPEG1, PTH2R, POLR2J3, ZNF519, RP11-47I22.4, TEX9, PKD1L2, SLC35E3, TRAJ30, NAIP, AL023806.1, ABCA9, NOPCHAP1, ZNF445, VPS13B, LY75, FNBP1, ST8SIA1, JAK3, ARHGAP15, GOLGA2P5,
ZNF101, POU2AF1, GALR1, TMC2, CD96, PHC3, ABCC9, MGAT4C, DENND2D, RESF1, PRKCB, INTU, RABGAP1L, CR1, P2RY8, CASP10, MDM4, KRTAP21-4P, ANKRD12, STARD9, HLA-DOA, MARCHF1, ACSF3, IL2RB, BLK

Transcription factor: IKZF3 (IKAROS family zinc finger 3)
